hereditary predisposition to infections
Homo sapiens, GenCC gene-disease validity submissions

Identifier: MONDO:0015979

Genes (5):
- TMEFF1 (transmembrane protein with EGF like and two follistatin like domains 1): strong (autosomal recessive, PanelApp Australia) PMID:39048830
- RIPK3 (receptor interacting serine/threonine kinase 3): moderate (autosomal recessive, PanelApp Australia) PMID:37083451
- MAP1LC3B2 (microtubule associated protein 1 light chain 3 beta 2): limited (autosomal dominant, PanelApp Australia) PMID:33310865 PMID:35748970
- TRIM69 (tripartite motif containing 69): limited (autosomal dominant, PanelApp Australia) PMID:22105173; limited (autosomal recessive, PanelApp Australia) PMID:22105173
- TNFSF9 (TNF superfamily member 9): limited (autosomal recessive, PanelApp Australia) PMID:35657354
